# GO0071044 histone mrna catabolic process

Organism: Mus musculus
Source: miEAA, miRWalk GO mature

microRNAs (2):
- mmu-miR-17-5p
- mmu-miR-301b-3p
